LINC00313 (long independently transcribed non-coding RNA 313)
Homo sapiens, LncTarD

Positively regulated targets (3):
- FOSL2 (FOS like 2, AP-1 transcription factor subunit): Osteosarcoma, ceRNA(miR-342-3p), tumorigenesis(+);cell metastasis(+);cell proliferation(+);apoptosis process(-);cell autophagy(-); PMID 32390359
- MIR422A (microRNA 422a): Papillary thyroid carcinoma, sponge, cancer progression(+); PMID 30779082
- SOX2 (SRY-box transcription factor 2): Breast cancer, transcriptional regulation, cancer progression(+);cell metastasis(+);epithelial to mesenchymal transition(+); PMID 26207516

Negatively regulated targets (2):
- ALX4 (ALX homeobox 4): Thyroid cancer, DNA methylation, AKT/mTOR signaling pathway(+);cell proliferation(+);cell migration(+);epithelial to mesenchymal transition(+);cell invasion(+); PMID 31093972
- MIR4429 (microRNA 4429): Papillary thyroid carcinoma, sponge, tumorigenesis(+); PMID 29940766
